# ZMPSTE24

Organism: Homo sapiens
Source: miEAA, NPInter mature

microRNAs (46):
hsa-miR-103b, hsa-miR-10b-3p, hsa-miR-1197, hsa-miR-1208, hsa-miR-1283, hsa-miR-1290, hsa-miR-1302, hsa-miR-130b-3p, hsa-miR-1323, hsa-miR-145-3p, hsa-miR-146a-3p, hsa-miR-146b-5p, hsa-miR-148a-3p, hsa-miR-148b-3p, hsa-miR-154-3p, hsa-miR-155-3p, hsa-miR-18b-3p, hsa-miR-223-3p, hsa-miR-23c, hsa-miR-300, hsa-miR-3148, hsa-miR-3167, hsa-miR-3168, hsa-miR-365a-3p, hsa-miR-365b-3p,
hsa-miR-371a-3p, hsa-miR-381-3p, hsa-miR-382-5p, hsa-miR-4277, hsa-miR-4286, hsa-miR-450b-3p, hsa-miR-495-3p, hsa-miR-541-3p, hsa-miR-548c-3p, hsa-miR-548d-3p, hsa-miR-548h-5p, hsa-miR-548i, hsa-miR-548n, hsa-miR-548o-3p, hsa-miR-548w, hsa-miR-577, hsa-miR-587, hsa-miR-642a-5p, hsa-miR-6835-3p, hsa-miR-7153-5p, hsa-miR-769-3p
